# Nasal regurgitation

Organism: Homo sapiens
Source: Human Phenotype Ontology gene annotations

Regurgitation of milk through the nose.

Genes with this phenotype in their diseases (4):
- TUBB6 (tubulin beta 6 class V): facial palsy, congenital, with ptosis and velopharyngeal dysfunction (OMIM:617732, 5/7)
- TOP3A (DNA topoisomerase III alpha): progressive external ophthalmoplegia with mitochondrial DNA deletions, autosomal recessive 5 (OMIM:618098, 1/1)
- UBB (ubiquitin B): Cleft velum (ORPHA:99772, frequent); Submucosal cleft palate (ORPHA:155878, frequent)
- GRHL3 (grainyhead like transcription factor 3): Cleft velum (ORPHA:99772, frequent); Submucosal cleft palate (ORPHA:155878, frequent)

Identifier: HP:0011469
Parent terms: is a Feeding difficulties in infancy
